Organism: Homo sapiens
Source: miEAA, miRTarBase mature

microRNAs (1):
hsa-miR-615-3p

microRNA set: RTEL1
